Gene set: OVTOKO
Species: Homo sapiens
Database: Enrichr library DepMap CRISPR GeneDependency CellLines 2023
Set type: genes whose CRISPR knockout reduces the fitness of a cancer cell line
Resource: https://depmap.org/

Genes (461):
ABCA1 ABHD11 ACER3 ADRM1 ADSS2 AGAP2 AHCYL1 AKR1B15 ALDOC ANKRD11 ANKRD17 ANKRD52 ANKRD65 AP1G2 APOC1 APRT AQP10 AQP7 ARF1 ARL4D ARMC6 ASH1L ATG9A ATMIN ATP1B3
ATP23 ATP5MC1 ATP5MC2 ATP5ME ATP5MG B3GNT6 BAP1 BARD1 BAZ1B BAZ2A BLTP2 BRD2 BRI3 BRMS1 BRWD1 C16orf89 C17orf58 C22orf23 C4orf46 C8orf33 CA5A CASKIN2 CCDC12 CCDC43 CCDC71
CCDC85B CCDC87 CCND3 CCNE1 CCNI CD276 CD44 CDC42SE1 CDK6 CEACAM16 CEP131 CEP135 CEP295 CEP43 CEP97 CFAP97D1 CHKA CHTOP CIT CKAP2L CKS2 CMIP CNIH4 CNOT2 CNOT7
COA8 COMMD2 COMMD3 COP1 COQ10B COQ2 CORO6 CPOX CRYGD CSH2 CSKMT CTDSPL2 CTRB2 CYC1 CYP27B1 DAZAP2 DDN DENND1C DERL2 DGCR6 DLG5 DLGAP5 DLX5 DNAJA1 DNLZ
DPM2 DPM3 DPY30 DROSHA DYNLT4 E2F1 E2F3 EFR3A EGFR EGLN1 EHBP1L1 EHMT1 EHMT2 EIF3L ELMO2 ENPP7 EP300 ERBB2 EXOC2 EXOC8 F11R FAAP20 FADD FAF2 FAHD2A
FAM25A FERMT2 FKBP1A FOSL2 FOXE1 FPGS FTO GAB2 GAS2L2 GATAD2A GATC GLRX3 GNAQ GNB2 GOLGA6B GOT2 GPAT2 GRK6 GSDMA GSDMB GSK3A H1-2 H2AC25 H2AC7 H3-3B
H3C1 H3C3 H4C1 HAP1 HAPLN2 HAPSTR1 HCN2 HIF1AN HIGD2A HM13 HNRNPR HNRNPUL2 HOXB3 HOXC10 HOXD13 HSF1 HSPA13 HSPB9 HUS1 IDH3A IMPDH2 INHBE INS IRF2BP2 ITGA3
IWS1 JMJD6 JUND KCNQ4 KCTD10 KCTD5 KHDRBS1 KIAA1143 KIAA2013 KIDINS220 KIF18B KIF2C KLF16 KLF5 KLF6 KLHDC8A KLHL11 KMT2A KMT2D KNTC1 KRTAP4-3 KRTCAP2 LAGE3 LAMTOR4 LASP1
LCMT1 LGALS3BP LGALS9B LIAS LIN54 LLPH LRRC37A2 LRRC37B LRRN4CL LST1 LTB4R LTB4R2 LTF LTK LYRM9 MAP3K11 MAPRE1 MBTD1 MCIDAS MDM2 MECOM MED10 MEX3A MICOS10 MIEN1
MIPEP MLX MMGT1 MOG MOK MPHOSPH8 MPP3 MRPL15 MRPL16 MRPL19 MRPL2 MRPL24 MRPS31 MT1F MT1G MTHFD2 MUC20 MYBPHL MYG1 MZF1 MZT2A NAF1 NASP NCLN NCOA4
NDUFA2 NDUFA5 NDUFA8 NDUFB11 NDUFB4 NDUFB6 NDUFB8 NDUFS2 NDUFS3 NFRKB NIPBL NME2 NT5C NUTM2A NXT1 OBSL1 OR4N2 OS9 OTOP2 PARN PAX8 PC PCNT PCNX3 PDCD5
PDCL PDSS1 PEX6 PFDN4 PGBD2 PHF12 PHLDA2 PI4KB PIGH PIK3R1 PILRA PITPNM1 PKN2 PLEKHM1 POLQ POLR1G PPM1D PPP1R3E PPP2R2A PPP4R3A PPP6R3 PRDX2 PRKAR2A PROCA1 PRRC2A
PRRC2C PSD4 PSMG1 PSPC1 PTAR1 PTBP1 PTDSS1 PTK2 PTMS PTOV1 PTP4A2 PUM2 PXN QPCTL QRICH1 RAB10 RAB18 RABAC1 RABIF RB1CC1 RBM10 RBM26 RBM34 RCC1L RDM1
RELA RFK RHBDF1 RHOD RILP RMI2 RNF138 RNF168 RPP25L RRAD RRAGA RRAGC RSAD1 RSPH9 SAFB SAMD4A SAP130 SAYSD1 SCARF1 SCG5 SCNM1 SCYL1 SDHAF1 SEC62 SEPHS2
SERF2 SETD5 SETDB1 SETX SFTA2 SGPP1 SIGLEC11 SINHCAF SLC12A4 SLC16A1 SLC25A10 SLC25A28 SLC25A33 SLC2A1 SLC38A2 SLC3A2 SLC4A7 SLC7A1 SMG8 SMIM1 SMIM3 SOCS3 SOS1 SPTSSA SRD5A3
SRSF5 SSX5 STARD7 STAT5A STEAP3 STK3 SYNCRIP SYNPO2L SYT7 SZRD1 TACC3 TAF1D TAF4 TAGLN2 TAX1BP1 TBC1D10C TBL1XR1 TCERG1 TEFM TFAP4 TFPT TLN1 TM7SF2 TMEM127 TMEM14B
TMEM185B TMSB10 TNPO1 TOR2A TP53BP2 TRIM43 TSC2 TSFM TSLIG3B TSPYL5 TUBB4B TWF1 TXNL1 TXNRD1 TYSND1 UBA5 UBE2O UBE2V2 UBE2Z UBFD1 UBIAD1 UCHL5 UCP3 UFM1 UMPS
UQCC1 UQCC3 UQCR10 UQCR11 UXS1 VCL VCPIP1 VCPKMT VPS26A VPS4A VPS54 WASHC2C WDR44 WDR48 WDR83OS WWTR1 XPR1 XTBD1 XYLT2 YAP1 YY1AP1 ZBTB39 ZDHHC24 ZFAND5 ZFC3H1
ZFP36L1 ZFR ZFX ZNF385A ZNF511 ZNF593 ZNF622 ZNF638 ZNF658 ZNF689 ZNF747
